Phenotype: increased cochlear hair cell number
Species: Mus musculus
Database: Mouse Genome Informatics, Mammalian Phenotype annotations of single-gene genotypes
Description: increased number of the sensory epithelial cells of the cochlea, which are normally in synaptic contact with the auditory nerve
Identifier: MP:0004407
Synonyms: increased cochlea auditory hair cell number
Parent terms: is a abnormal cochlear hair cell number; is a increased sensory neuron number
Child terms with annotated genes: increased cochlear inner hair cell number (16); increased cochlear outer hair cell number (18)

Genes whose perturbation gives this phenotype (4):
- Cdkn1b (cyclin dependent kinase inhibitor 1B): Cdkn1b<tm1Mlf>/Cdkn1b<tm1Mlf> PMID:10079221
- Jag2 (jagged 2): Jag2<tm1Grid>/Jag2<tm1Grid> PMID:10080181; Jag2<tm1Grid>/Jag2<+> PMID:10080181
- Nr2f1 (nuclear receptor subfamily 2, group F, member 1): Nr2f1<tm1Mjts>/Nr2f1<tm1Mjts> PMID:16914494
- Vangl2 (VANGL planar cell polarity 2): Vangl2<Lp>/Vangl2<Lp> PMID:16116426

Further genes annotated to more specific terms (18):
Chd7, Cm, Crsl, Emx2, Eya1, Fgfr1, Fgfr3, Gsdme, Hes1, Hes5, Jag1, Lrrn1, Map3k1, Nog, Notch1, Ptk7, Six1, Spry2
